Organism: Homo sapiens
Source: Harmonizome dataset ChEA Transcription Factor Binding Site Profiles
Set type: transcription factor binding site profile
Association: gene-transcription factor binding site profile associations from low-throughput or high-throughput transcription factor functional studies
Measurement: association by data aggregation

Genes (2605):
AP3S2, NR0B2, CAPN10, AIRIM, WAS, SPATA31H1, POGZ, MRPL12, EIF4G1, U2AF2, MAGEF1, AGGF1, CRK, RAB23, NDUFA6, DPP9, FIGNL1, P4HB, AGPAT5, SCAMP4, MYH10, GET1, ABHD17A, DOHH, PEX16,
SEC13, ITGB1BP1, POLR3E, SLC35E3, ERCC6, EFNA1, SFSWAP, MED17, ZNF583, CHD1, CNN2, SLX4, CCDC40, MRPL21, FOSB, USO1, PRMT2, TOMM20, HDHD5, DROSHA, KDM6B, YLPM1, MRPL43, BORCS6, RPL27A,
PEMT, MRPL23, ZNF34, GTPBP8, ALKBH3, FBXL6, GZF1, CLDN9, ATG16L1, ABHD8, EEFSEC, CTBP1, PSMD6, SLC39A6, HINFP, NDUFC2, TRIT1, TATDN1, UBA6, ATE1, ALKBH2, ZMAT5, TTC14, JMJD8, KIF9,
CHMP2A, LEMD2, CHD2, AATF, CSTPP1, CCDC25, MYBBP1A, CCDC43, SPG11, MRPL15, PAPSS1, TMEM141, CBY1, ZSCAN9, RPS19BP1, RFX1, BBS4, PHB2, RNF216, CHID1, DPH2, MRPL28, NOSIP, MSL2, NDUFS8,
DOLPP1, UQCC1, EIF3M, ARL14EP, NTAN1, SECISBP2, GAL3ST3, ZNF461, DPH3, MAN2C1, CALU, TTC17, SLC25A15, ARMC2, CTDP1, NR1H2, ZNF79, SRRM1, KCTD5, AUH, SLC16A1, NHSL3, DCLRE1C, TMA16, PIM3,
BAG6, TOMM22, TTLL9, ZNF248, MINDY3, MINPP1, SLC15A4, ZNF384, SVBP, SIX5, EMILIN1, ZDHHC17, C9orf163, C8orf33, DYNLT2B, APBA3, GPBP1, ZNF16, MRPL18, NUDT21, TOMM7, PDPK1, ATAD3A, RFNG, MACROD2,
ABHD10, CYRIB, LRRC47, ASB6, SRSF6, MAK16, SLC13A3, SEC24A, PPIF, PPP5C, C2orf42, AKAP8, PPP1R10, CCDC15, CDC34, LCMT1, ARHGAP44, HYLS1, TIMM10, CTR9, ZNF638, DPF2, GOSR2, AURKA, RSPH3,
TMEM14A, METTL22, MRPS23, ZNF547, IRF3, SART3, GUCD1, DR1, TASOR2, SRPK1, AKAP17A, CDC27, CDH22, TM2D3, ZNF770, PRPF3, ZC3H15, SNX12, G6PD, RMND5B, RPS14, ZNF503, CIPC, EMILIN2, SRSF10,
KRI1, SLC39A10, RAD23A, UROC1, VPS13A, THEM4, OSER1, FARSB, SUPT20H, LTN1, GCN1, PANK2, MRPL33, MBD3, APRT, CDPF1, RUVBL1, TBC1D15, PIGO, MPZL3, SNRPN, CENPS, FLYWCH2, AP1G2, PPID,
SPG7, RPS12, NAA25, ZNF48, VPS4B, APMAP, RSL1D1, EXO1, STAT1, CDK5RAP1, RCC1L, PTPN2, RASSF1, RPIA, DDX27, ZNF143, ADRM1, AGK, PLEKHB2, TUFM, FKBP7, RAB5C, LRCH3, ZNF251, CUL3,
IFT54, TRMT10C, GTF3C3, GPR107, BSN, PARP11, OGA, PLEC, MTHFSD, ZNF596, ATXN2L, IRGQ, GLRX3, SENP7, ZNF580, SNHG29, INO80B, ARFGAP3, THAP7, ATP13A1, TUBB4B, NSFL1C, ZNF394, PDXDC1, EARS2,
ALKBH4, IPO9, WAPL, SPEN, ZDHHC7, TYMSOS, ZNF397, CSNK2A1, HP1BP3, OSCAR, SNHG32, UQCRFS1, RABGAP1, SRBD1, GNB1L, RNF130, CIRBP, NT5C, CAPNS1, ZNF324B, EXOSC3, SELENON, RFX3, DIAPH3, RAD21,
LSM12, ZBTB34, AMZ2, NAMPT, VARS2, CELSR3, TTC13, ARID1A, CAAP1, SREBF1, GRSF1, WDR53, MTIF3, CDC16, ZNF557, TMEM250, PRPF6, ZNF18, MT1A, TMEM186, MUL1, MORC3, SNRPB, RSRP1, COX5B,
FBXL12, LRRC1, ZNF14, SPTY2D1, MEF2B, SNX3, PCDH8, FKBP14, EHD1, M6PR, DLST, CXorf38, ZBTB11, STK25, TOPORS, PFDN2, TEX261, ASCC1, TRMT112, POMT1, CCNL1, MLLT1, OXLD1, LPXN, MAPKAP1,
SDHB, TRDMT1, UBR3, DDX55, TSLIG1, ITFG2, AKTIP, PITPNM1, GMCL1, SACK1E, AFG3L2, MCM7, ROPN1L, PGAM1, MMAA, CCDC28B, TGDS, VPS45, TOP3A, GSK3B, NSUN2, GCFC2, TOP6BL, PTRH2, EMC3,
GFOD3P, ZNFX1, PRPF39, PUM3, TINF2, INSIG2, ZNF460, WDR43, SF3B6, ZBTB4, PDZD9, SRSF2, RPS16, SSB, SLX4IP, EEF2, PCDH12, MEA1, C16orf46, VWA8, EID2B, TTI1, HEMK2, PSMA6, MARK3,
RCHY1, PPP1CB, PRPF18, NDUFAB1, NPLOC4, PFKFB4, PMS2P3, ZBTB14, HBS1L, ZNF550, MSRA, ZWINT, RUSF1, YKT6, RNF8, VDAC2, PPP2R3B, INTS3, SNX16, CLASP1, PPP1R15B, PARD6B, POLDIP3, BNIP2, GNPDA2,
MYO19, GCLC, MCMBP, TTPAL, GON7, CLCN2, ADAT1, GFM1, SMIM14, CCDC90B, HMGN4, DAGLB, SDF4, URM1, COQ10B, NDFIP2, PEDS1-UBE2V1, L3MBTL1, ZC3H6, WDR90, LIAT1, QPCTL, TBCCD1, URGCP, GFM2,
CYP2E1, CZIB, TOMM5, USP39, RBM14, PACS2, KRTCAP2, RRAGA, MON1B, PRKDC, PELO, C18ORF21, AAR2, DLD, NXT1, VPS53, NOM1, ZNF148, BBS2, RAB7A, ARL3, MPHOSPH6, SNRPB2, EIF4B, CLGN,
BRSK1, SPAG8, C6orf89, ANKRD37, ACP2, USPL1, NR5A2, TSNAX, KIF18A, RBM28, SEC22C, SETD6, RPL30, HERPUD2, PIBF1, EXOSC1, SAXO4, SYNJ1, MIPOL1, TAF6L, TRAPPC10, APC, RNASEK, VCF1, SEC61G,
B3GALT4, DDX31, TFB2M, SPICE1, CIAO3, IFT70A, SLC67A2, SAP18, SSH1, PPP2R5D, INPP5K, EPS8L2, STX4, PSME1, ETV5, TUBGCP2, SPATA25, NDUFB7, MRPS31, C1orf35, TMEM52, ACVR2A, RBM34, POLR2I, TAF3,
TIMMDC1, SPRYD7, SMARCAD1, MED15, RNPS1, MCM8, AARSD1, KLHL22, TRAM1, ATAD1, ATAD3C, FBXW8, MRPS34, FYRD1, LENG1, IPO4, URB1, THUMPD3, POLR1B, MPV17, CAPG, CC2D1B, VASH1, DSN1, DBNL,
BIN3, JAG1, GTF2I, UBOX5, RGP1, NUP54, UBLCP1, APOLD1, VPS39, FIZ1, SIKE1, CARS1, RRAD, ATIC, FBXW2, PNKD, ZNF569, DYNLRB2, SAFB2, TRIM27, SGMS1, DCAF12, FRS3, TAF7, PCBP1,
EMC8, MAN1B1, TIMM8B, PDCD7, CBX1, POLR3H, PAM16, CCDC82, SCO1, SYS1, DMAP1, PAIP2, TRPC4AP, CENPH, NCBP2, KIAA0319, MRNIP, PGAP1, DHCR7, LUZP6, HSD17B10, SLC25A10, CSNK1G1, MYBL1, GPATCH2L,
ARMC7, CINP, WDR55, SSH2, UTP6, MARF1, AREL1, RUSC1-AS1, RSL24D1, TPX2, UBXN2B, GSS, ELP1, APBB2, ANAPC13, URI1, MTFR1L, PLEKHH3, EBAG9, YIPF2, ACTR1A, PDCD2L, LMF2, CDT1, PSMD7,
IDI1, HSP90AA1, SMPDL3A, TBC1D10B, CDK5, DPH7, C11ORF48, MAPK8IP3, HSPD1, FAM32A, VTA1, STYXL1, ZNF513, GRHPR, FOXH1, ZBTB43, GTF3C1, METTL6, ZGPAT, TAX1BP3, ATP5MK, NDEL1, TMEM258, RAVER1, TXNDC5,
ADSL, SPDL1, ZNF419, TMX3, POLRMT, CFL1, KIFAP3, EIF4EBP2, TSG101, GART, NEK9, ATP6V0C, SAR1A, TFDP1, DNMT1, METTL9, PVR, SRA1, TOR1A, RALGAPA2, SDCBP2, ACBD5, GOLGA3, PALB2, MCM2,
FANCD2, CACUL1, ZNF549, CYTH2, RBL2, CHAD, PRKAB1, SUCLA2, SELENOI, MRPS18A, RPL14, TRIO, USP19, IL4I1, UBAC2, FUBP3, CASZ1, PPP1R27, USP42, SERP1, BRF2, WWP1, CSGALNACT2, DHRS7B, SLC35H1,
SRSF11, NCOA5, DHX30, PSMD12, SLC27A5, CDC37, TIGD6, FAM114A2, ARHGEF18, ENTPD6, TFCP2, SOS1, MKRN1, ZFAND3, GTF2F1, ZNF692, RAB18, RNF41, ENO1, ZNF599, PTK6, COQ7, POLR3B, ZNF528, CNPY3,
CDH4, TRIM65, TMEM106C, SRPRB, SERINC4, H3-3B, PPIG, MIMS1, PRP4K, CCNL2, INTS7, CCDC12, MAP3K6, ZKSCAN2, JUP, TXN2, UBXN8, AURKAIP1, TBCE, KRABD2, INTS13, BECN1, PBX2, ZKSCAN1, NOB1,
MPL, POLDIP2, UCK1, ID2, TFIP11, KDM1A, CLPTM1L, KLC2, RPL37, BAK1, RPLP1, PPM1G, SIRT5, RWDD2B, TMBIM6, MBTD1, SF3A3, ERGIC3, ZNF182, SLC2A1, SF3A1, DPM3, VPS9D1, HM13, OTULIN,
EPS15L1, JUNB, NAT9, MOB4, ZNF333, PCYT1A, STK4, TCAIM, OTUD7B, OSBPL7, PPA2, ZDHHC4, ACSF3, MBTPS2, ZMYND12, RIOK3, KIAA0319L, ARHGEF7, MTOR, RAE1, ARF1, SLC30A6, ZCWPW1, EIF2B2, YEATS4,
TAF12, ALG12, ZNF296, FANCA, CACFD1, SP2, ZNF558, SS18L1, JAM3, DCAKD, PHF12, ZNF620, MTRES1, MRPL58, EXT2, TSSK6, CHUK, SMARCA4, RTCA, STARD6, ASAH2B, NGDN, CYB561A3, PITX3, SLC2A11,
ASRGL1, CCNQ, SMARCB1, GOLGA1, UBE2J2, GPATCH8, HAUS4, PANK4, TXLNA, MED22, UNC13A, IMMT, ZNF696, IFT74, NADK, IDH3B, MIB2, MED10, TPM3, LRRC27, NUP50, KRT10, ZKSCAN7, TNKS2, LRIF1,
THOC5, UGGT2, EXOSC2, EDC3, SESN1, CHMP3, PREB, PDCD6, C9orf40, PRPF40A, NUDT5, PARK7, TMEM230, RALA, AZI2, BRAT1, SNRNP27, POLD1, TAOK1, BRD9, DHX36, DPH1, CREBZF, GRB2, C7orf25,
MIS18A, APEH, MSANTD2, MANBAL, RTKN2, RBM4B, PIAS4, HILPDA, PCCB, MRPL48, ANKRD40, CASKIN1, RRP15, CARF, BCDIN3D, AKR7A2, TPGS2, SZRD1, SSBP1, ODAD4, DNAJB6, GOLGA2, CALR3, NUDT7, FBXO5,
SETD4, CIDEB, FGF19, ATG7, LARP4, DPP8, SLC38A10, SNRNP48, GATAD1, ATP5MC2, NUF2, ZNF485, SH2B1, NAXD, KAT8, SULT6B1, METTL21A, XRCC1, ACTR2, ACAD11, ZNF41, FAM120B, SOX12, RC3H2, IFIT5,
SUPT3H, BYSL, COA4, DOCK9, TNPO3, DCTN4, LPCAT3, CRTC1, SLC39A13, KDM5A, FANCD2OS, ZBED10P, KYAT1, ZNF518A, CDK13, MTMR2, FAM91A1, DDX19A, PNRC1, PRDM12, ZNF202, POLR3D, BTBD8, PARL, BUD13,
ARMC5, REEP4, SLC34A3, USP30, DTNBP1, HES4, MORN5, CLN5, TADA3, ITGB1, CTU1, TXNL1, TUBGCP6, PSMD11, MAPK7, COX15, STK11IP, GANAB, CABLES2, RPP14, CPLANE2, DMAC1, DXO, PRPF19, NDUFS1,
WDR26, ZNF584, INTS4, ATG101, ZC3H18, ASXL2, LTO1, MIDN, COPA, SLC9A3, CREM, OTUB1, CYTH1, IDE, TGFB1I1, B4GALT5, DNAH7, MAP2K5, MEMO1, WDR13, NEDD8, CEP85, TGIF2, SEC24D, SLCO4A1,
PASK, TOLLIP, AP5S1, GFPT1, TDP2, THAP1, ZNF718, PRDM15, MCPH1, SRCAP, GATAD2A, TGM1, ZNF598, FAAP100, ZNF112, RANBP3, SAYSD1, LSM14B, BTBD3, PEX12, TMEM143, PSMD14, MIA2, RDH14, HIRA,
PRELID3B, ASPSCR1, IBA57, ZSWIM8, TBC1D5, C19orf25, GDAP2, EYA3, ITGAE, POM121C, INTS1, MTMR4, RPF2, ZFP41, KRIT1, SLC35A3, ANKRD16, CHPF, PGM2L1, NAA50, ZNF561, DNAJC28, ADAM10, ARL16, BIRC6,
EFCAB13, ERCC4, COA5, WDR35, HEATR5B, CSE1L, NFIC, MRPL39, SRP14, RFESD, PDE6D, SLC44A1, ABCB9, SLC75A1, FMC1, KCNAB3, SMUG1, FBXL9P, PCBP2, TRAPPC14, TRMT11, ZNF606, PLPPR1, MICOS13, DNAJC14,
C1QBP, ZBED8L, RCC1, TRIM35, LHPP, CNNM2, HNRNPC, GLRX5, ATXN2, ATPSCKMT, ATP5MJ, RRS1, C10orf88, SUMO1, PGS1, DNAJC1, TOPBP1, MRPS25, PDCD5, SYMPK, AFTPH, DPY19L4, KIAA2013, DNAJC2, SLC25A21,
PINK1, SIRT3, SGCA, ABRAXAS1, TMEM161B, SLC60A2, STOML1, CHTF8, MCRS1, FUT8, KCNN1, OAZ1, RAD23B, ARHGAP1, ATP5PO, SEC23IP, MRPS26, PSMC3IP, SIN3B, ZNF572, ATP6V0E2, OMA1, DNAAF2, SMIM12, KCNH4,
VMA22, MYO1D, TIGAR, AJUBA, KARS1, STAM2, IFT46, GON4L, MAP3K7, HSBP1, WDR11, GDE1, SLC35D1, NDUFA12, TRUB2, ATP6V1D, CPSF1, WDR4, MINK1, RARS2, POM121, DTYMK, ADAMTS13, FAM161A, NUBP1,
CCDC93, PPP1R1B, EIF2S2, TRIM28, RPS19, ZPR1, ORC4, PTBP1, ZFR, GTPBP4, TMEM222, DDOST, FIBP, MAIP1, DHX57, NELFCD, TUT1, BANP, CFAP418, MARCKSL1, DCAF7, LBX2, FKBP1A, ZNF623, COMMD5,
NFXL1, LIG3, RHOA, ZSCAN22, ALG5, POLG2, GNL1, HAUS6, ITFG1, RPF1, C8orf58, PPP2CA, SYF2, SPHK1, PSMB7, SLC37A4, ZNF529, KLLN, EXOC7, C3orf18, TMEM127, WDR18, HARS1, SEC22B, POLR2C,
ZNF227, INTS11, GCC2, TM9SF3, DHX34, PABPC1L, PPIL3, PIGM, SHOX2, MATCAP2, NXF1, TAF13, IPO7, GEN1, CCNT2, ACTL10, RGS20, MRFAP1, ZNF530, NAGK, FANCL, SNRPE, AHCY, THOC3, TRIM37,
MED23, CCSER2, MRPL24, PNKP, EIF3D, ZNF232, TCOF1, ACOT8, TBC1D7, SMARCC1, UIMC1, JRK, TRIM4, DNM1L, ACIN1, ATRN, GLT8D1, SRPRA, UNC45A, TMEM219, MPLKIP, RRP1, SPATA2, THAP12, AP3B1,
TTLL8, NRAS, USP10, GCOM1, KAZALD1, PICK1, POLE4, VIRMA, RB1CC1, SDHAF4, MEAF6, MTFMT, E2F6, ABCA3, PSMD9, PACC1, PMS1, IP6K1, PARN, RAB40C, SEC61A2, VPS13C, RBCK1, VPS13B, COPG2,
RWDD1, ATP9A, RAB3GAP2, UQCC2, ERLEC1, DEDD2, CCDC9, CLN8, ACAA1, IPMK, EXOSC10, CCDC57, SNX14, RNF24, MMRN2, IMPACT, PDAP1, TBCA, ZNF546, ALKBH1, SFT2D3, HEATR3, RNASEH2C, PLPBP, ARPC5L,
SIRT6, HDHD2, PPIH, CASKIN2, DCUN1D5, MRPS10, SNF8, COA1, FBXW9, PBXIP1, ANAPC7, STAG1, TAS1R1, ACTB, BAG5, SOCS1, FBXL17, ATAD3B, FAM219B, ZBTB17, LZIC, PPP2R3C, PTPN1, SNRK, COX10,
SIPA1L3, A1BG, ZFP69B, ANKRD54, PCYT2, CSNK2B, ATP6V1G1, MRTFB, MTERF3, MLEC, TRAIP, LRRC58, MGA, ST7L, PPIB, RNF25, ALG3, CHERP, GATD3, PFDN5, GIGYF2, ADAT2, TRMT2B, EMSY, PDE4DIP,
TRAM1L1, DYNLRB1, BRICD5, C1orf198, SELENOO, CENPO, STUB1, PLK1, ATOSB, LDAH, UFD1, NPRL3, GTF3C2, C11orf71, LSM5, MKNK1, SCO2, PDRG1, CEP20, NTHL1, SLU7, CASK, DNAAF5, NIFK, KLHDC2,
ABCF3, DNAJA1, CDC42, ID1, KCNC3, CCT2, ABCB10, RPS7, TMEM145, GNG5, MRPL17, GDAP1, GRK5, APPL2, USP32, CENPU, COMMD2, RPS6KB2, PID1, LENG8, PLK4, FAM133B, SCFD1, WDR73, INO80C,
TRIM39, COPS8, USE1, VPS26C, RIPK1, PSMC1, MTMR14, ESRP2, FAM76B, BLOC1S2, KLHDC4, C8orf76, LUC7L, FAM24B, NT5DC2, ZNF846, UGGT1, NSUN6, MBD1, GABPB1, NR1D1, PHF14, TACO1, STK35, EED,
DNTTIP1, VAPB, NUDT15, BAHCC1, KIF6, FRA10AC1, PEG10, CYCS, EXOC2, ACAT2, NOL12, SLC3A2, GEMIN4, POLA2, SELENOT, HEXIM1, PLEKHJ1, NUBPL, NDUFB8, TBC1D22A, ADAM17, RTL6, RPS15A, MTCH2, NFX1,
SLX9, ZSCAN32, SMAP2, DTD1, DDX46, ZKSCAN8, DCAF10, MED18, FAM234B, SMAP1, KNOP1, PGAP3, KIF2A, CDCA3, KLHL11, SEC14L1, FERRY3, DET1, FBRS, ADI1, MYCBP, PRIM1, SP3, ZNF428, ZMYM1,
ARID4A, GGA1, SLC4A1AP, MRPS21, CD274, ZBTB2, SLC25A11, ASB8, C11orf24, ALDOA, EPB41, MMP14, TMEM39A, ATP5F1E, PEX11A, POLL, DIS3L2, RAB10, ZNF219, KHDRBS1, SNRNP70, DSCC1, CPNE1, GOPC, LAS1L,
ZFAT, CBX4, ZNF84, RNF114, LLPH, STARD7, TSPAN3, KDM3A, CUL4A, AIP, CAPN7, NSL1, RCBTB2, RAP2C, NOP53, PDZD11, SKA1, TMEM41A, RSU1, ZMPSTE24, ATP6V0D1, PTPA, ECD, RPL27, EHMT2,
MYBL2, MEF2A, ACTN4, RABGEF1, HECTD1, TRAPPC6B, EIF3G, SMIM7, CFAP74, PYGL, DYNC2I1, AP5Z1, GTF2A2, METAP1D, MRPL14, COP1, ARSB, MKRN2, CBX5, STX1A, SLC30A5, TMEM134, CYB561, STXBP5, YAE1,
COPS3, FBXO42, YME1L1, ANKEF1, ZER1, C17orf75, HNRNPL, SH2D3C, SNRNP200, GRIN1, RING1, PCLAF, NOP2, HDLBP, NUP153, CRLS1, DLGAP4, SIRT7, CCDC14, NUP85, BPHL, CHCHD5, CSTF2, FASTKD4, KIF16B,
C5orf24, RNASEH1, PCGF6, TRAF7, MTRF1L, NPAS3, UPF1, ARHGEF39, NAPB, FKBP15, SAMM50, SEC11A, COPS9, PIH1D1, UBE2F, LIG4, UBXN6, CBLL1, SPTLC2, WIPI2, SGO2, PATL1, RABEPK, FBXO38, KIFC1,
ZFC3H1, DAD1, SUPT16H, COPE, ITGB3BP, RAB1A, PIGT, RETREG2, WNT3, FBXW11, CDC42EP4, STXBP1, CCNT1, FKBP2, PPT1, DDX1, SLC25A20, VSNL1, FBXO31, TAF1B, ZNF74, YRDC, NKD1, SARS1, STMN3,
ZRSR2, CDCA5, SNX29, COX18, DPM2, ZNF396, TSLIG3A, BTBD9, ZC3H8, ERCC5, PTGR2, BTF3, RNF38, SMG7, CFAP20, C1orf53, MGAT1, SLC39A3, TDRD7, ARFGAP1, LZTFL1, RNF145, TTLL1, KAT7, TGFBRAP1,
WDR45, NAPEPLD, OSBP, ATOH7, NAA38, SPRY4, PRKAG1, SCAND1, NIPBL, UPF2, SNU13, TRNAU1AP, SLC20A2, ZZZ3, MCAT, ARK2N, PRRT2, PCMTD2, STT3B, TRMU, CDKN2AIP, ZNF26, FAM8A1, RNF20, QNG1,
GOLGA8B, XRCC5, ICMT, REXO4, SEC23B, TRMT2A, TMEM69, PPP4C, CSTF3, SSC4D, PSMF1, FTSJ3, IQCN, ZBTB41, GTF3C5, GABARAPL2, RPS6KC1, ANKRD13D, TMEM175, CLTC, CEBPZ, FBXO21, NUDCD3, P3H1, STX5,
SDCBP, NAPG, BTAF1, TMEM131, STIM2, ZFTRAF1, NPRL2, ZNF652, ATP5PF, IFT20, DALRD3, CBX8, ATG16L2, SCAND3, SPPL2A, ZNF579, ZNF12, CCNE2, SACK1H, ZNF483, CEBPB, NUP214, GRPEL2, MCEMP1, PPP1R14B,
TRIP12, C1orf74, PPIL4, ZNF281, PRPF38B, SLC25A46, SUGP2, RPRD2, ARRDC3, HERC4, POP4, SHARPIN, FBXO33, CCDC89, COASY, ARL6IP1, CUL7, GPS2, GNAI2, PDHB, SMIM15, TOR1B, LRRC26, DTD2, RB1,
PMS2, ELOA, ZFAND2A, PPP6C, STK16, ANAPC2, VPS37C, DIABLO, CEP55, MLH3, ALG8, TUBD1, STX12, UBL7, UBAC1, MRPL45, TMEM192, RPS13, ZMYM4, ZNHIT2, DDX39A, HUS1, POU2F1, ZNF778, PSD,
ABCF1, RTF2, GHITM, SLC25A32, ZCCHC9, CBLN3, UNKL, EPN3, TRMO, MRPL16, TPD52L2, AXDND1, KPNA1, CDK11B, RNF4, TSLIG3B, ZNF622, UROS, TSR3, KCTD10, UQCRC1, AGER, DHDDS, SART1, LPCAT2,
DHX8, PGGT1B, WDR82, ERCC3, ZNF800, DVL2, TRIM3, RIPK2, RPUSD4, FBXL22, KIAA0825, ANGPTL6, MAP2K7, RPL13, NGRN, THAP4, HTRA2, WWOX, ZNF205, SPATA21, RNF185, SERINC1, SPECC1L, YIPF5, MORN1,
CCDC127, PDE11A, CDC37L1, MST1, ASXL1, COPB2, CSNK1A1, LRRFIP2, CLDN15, GTF3A, STN1, RBBP9, NOC3L, NFYA, BCL2L1, RBBP8, NSUN5, RASSF4, ZNF165, TEKT2, ATL3, NME3, PPIL2, BNIP3, NOL10,
TBC1D32, CFAP53, MRPL27, FBXO28, ADPRHL1, ASB1, BABAM2, MCM3AP, THTPA, SPTBN4, MAPK1IP1L, UBE2N, ZNF7, CCDC87, MTIF2, MPC2, PPIL1, ACSL3, C2CD3, MAD1L1, PIGG, ZNF551, ZNF669, UBE4B, METTL2A,
VRK3, DHX58, ATG5, EIPR1, MRFAP1L1, SLC33A1, IFNGR1, MVB12A, STMP1, TOR1AIP2, SLC25A6, ZNF77, POMGNT2, SNAPC4, ZNF256, CD320, ACBD3, SF3B4, EZH2, ARIH2OS, MIF, PM20D2, ODAD3, RPS25, KPNA2,
CCDC92, ST13, RBSN, SLC35B3, EIF5B, FLYWCH1, UBE2T, FBLIM1, JMJD6, ZNF200, ZFYVE16, WAC, TSGA10, SHC1, KNSTRN, ABCC11, DELE1, DNAJC9, TAX1BP1, CIMIP2A, RMDN3, CWC15, SMG9, DCAF8, ZNF133,
ISY1, DRG2, PIGF, ZNF195, C5orf34, ARID3B, CNOT4, GPD1, PRPF4, ASNSD1, COQ3, SYT17, BBS10, AVEN, NSMCE4A, WDFY2, DNAJC5, CORO7, UQCC6, KLHL27, NDUFS7, CBFB, DLX4, PTPN21, RHOB,
CILK1, GIT2, S100A13, TSTD2, MTF1, MAP3K11, IFNAR1, TPRKB, LRRC20, MRS2, CPT1B, LONP1, AGPAT1, CSAD, ZNF184, SLC39A7, THADA, WDR27, COPS7A, PITHD1, MTMR9, HIBCH, HDAC4, SEC31A, TMEM170B,
WIPF2, PHKA2, PCED1A, GEMIN8, PURB, SENP1, MRPL3, SRP54, GSX2, CFDP1, SGTA, ARHGDIA, CIC, NUDCD2, PRDM4, TBC1D20, ARRDC1-AS1, CCDC106, LSG1, EDC4, LSM10, C1orf52, ZNF329, MRPL52, TOMM70,
CFAP61, COX6A1, TTLL12, ETF1, CDKL3, TMEM63A, SMIM11, LSM7, TK2, ALAS1, SBF2, ACYP2, STX16, TTC23L, PAPOLA, SYNGAP1, LTV1, AP2M1, PHOSPHO2, TMED9, MYO18A, TUBG2, FBXL18, TMEM170A, KDM4C,
EML3, RPAP1, MIEF1, ENTR1, LYPLA2, EIF2B1, HYAL2, TEFM, FANCI, IPPK, TEDC1, ELOC, ATP6V0B, KIF11, PRKG1, ELP6, PITPNB, OTUD5, DMTF1, MPHOSPH10, TMEM203, DST, ERRFI1, AMACR, COG3,
NOL7, MAT2B, TMX4, ANKS3, CDC42BPB, ERCC6L2, BLOC1S6, EXOSC4, EIF1, CFAP410, ELOF1, SLC35G1, CANT1, CCNC, RBAK, CYP4V2, CDS2, TM9SF4, CAP1, UBE2V2, RAB24, BCL10, CBARP, PAICS, TLN1,
RTTN, TOP3B, MED4, ANKRD26, PPP1R11, RNF19B, C3orf38, RPS15, FITM2, RPS20, PDCD2, SAP30L, LCN12, TIGD1, CNOT10, YES1, MELK, N4BP1, NUP160, EDEM2, BCL2L2, SHOC2, QTGAL, PARS2, TAPBP,
TBPL1, BET1L, RNF6, DEXI, EIF6, BAD, BRD2, SNIP1, MESP2, WRAP73, SURF6, ZNF23, PTMA, TMEM128, WDR36, DGUOK, NAA16, NOP56, ING2, RABIF, PLRG1, PIGV, MOCS2, CHORDC1, TSSC4,
CARNMT1, EAPP, VPS28, LAGE3, ARPC3, AP1M1, ZNF121, CHMP1A, GOSR1, RFC4, TM9SF2, SEC24C, CTPS1, FIP1L1, HAT1, MRPL36, JMJD4, HCFC1, ITCH, RPS6KA2, STX10, CAPZA2, CCDC39, G2E3, NOC2L,
PUF60, SCLY, AFG2B, COCH, FBXO15, DNAJC7, COQ8A, ATXN10, TIMM13, XPO5, QTRT1, APLF, RPS3, COQ8B, PPA1, CEP295, NEDD1, PUM1, CLNS1A, PDXK, CCNI, MTHFD1, TRAPPC3, CEP104, RAD54L2,
TFB1M, VDAC3, ANTKMT, HACL2, ZFYVE27, HMGN1, BOD1L1, CYREN, RALGAPB, TMEM234, BRME1, PRSS27, VPS25, TBK1, NUP37, MAVS, ZNF668, SH3BP5L, SRRT, TRAPPC9, ACD, SPAST, PAFAH1B2, DKK1, ALKBH5,
AKR1A1, LRPAP1, TMEM41B, DCDC1, ABHD5, POLI, THAP5, OSR1, TCEA2, SUPT4H1, TMEM237, MTX2, MRPL44, ARPC2, PBLD, LSM2, MRPS33, GAPVD1, DDX50, HSPBP1, PIGH, CD2BP2, NSMCE1, KCTD13, BCAP31,
IGFLR1, PTTG1IP, NUP107, TRIM23, RARS1, FADD, RSBN1, KAT5, PANK3, NF1, PPP4R3B, STARD10, TWF2, ZNF707, NBPF3, VGF, GPI, CARS2, GPN2, CIP2A, SERBP1, TSEN2, ZBTB21, RMDN1, BAIAP2,
BUB3, SCML1, DYNLT2, TTC32, TAF1C, PGBD2, TRIM41, CTNNBL1, IFT52, TFG, DPP3, ZNF527, NDUFAF4, RFC2, PSTK, CENPT, ZNF10, ALDH7A1, UGDH, PDCL3, MAGOH, MROH6, HAUS8, FBXO22, SRCIN1,
FAM151B, ZNF564, EXOC8, GNPTAB, RRN3, ABT1, LSR, SHQ1, SMAD4, SDHAF3, ERLIN1, U2AF1, PDIA5, PMF1, AAAS, FRS2, PGRMC2, TMEM68, STRN3, ALG9, DERL2, ARFIP1, TUT7, NACA, DENND2B,
MTHFR, TSR1, FZD4, MAP2K2, ATP5ME, GSTCD, PHAF1, IFT172, RMND1, ZNF554, NOL4L, KDM8, SBNO2, COX8A, TRPT1, LIM2, LDOC1, RAB8A, TASP1, PCIF1, FEM1B, UBA52, RPL18A, C6orf136, ACYP1,
POMP, CCZ1B, CCDC51, HIRIP3, MRPL51, HPS5, HNRNPU, AK3, MAGI1, POLR1C, YY1AP1, DPY30, SRSF4, STXBP6, FSAF1, EIF3A, AGO3, C15orf40, RNF149, GSPT1, RAB4A, DPYSL2, KIF23, TPM1, ZNF593,
SIAH1, PEF1, SNAP23, RNH1, RALY, D2HGDH, CDNF, NBPF1, COG6, PTPN4, EXOSC5, JPH4, EDRF1, EEF1AKMT1, RBM38, RIOK1, NCAPD3, FADS1, B4GALT7, TMED5, SEH1L, DNTTIP2, DPY19L3, TMED3, UBE4A,
CPT2, INTS14, LSM4, GPAA1, TMEM216, WARS1, ZNF768, RPN2, SRP72, PRR7, MOAP1, C9orf78, MED31, HDHD3, SDAD1, UBE2G2, DCP1A, PDF, BOP1, RPS21, SF3B1, RPL41, ERI2, CCDC150, SLC35B4,
UBE2V1, WDR45B, ENDOG, ZDHHC6, PABIR2, RPE, DHX9, FAM222B, MORF4L1, SKIC2, MYCBP2, ACP1, ZSCAN25, RPL7L1, DNA2, FAM227B, PRRT3, DIDO1, AP1B1, LEPROTL1, HNRNPH1, UBA2, SFT2D1, STX18, TIPRL,
MKNK2, CCNJL, XRCC2, RAD1, LAMTOR1, RNF19A, CTTN, SCRN3, POFUT2, USP33, BTRC, GXYLT1, RAB5IF, ATP6V1C1, CFAP298, DPM1, LCA5L, ITPA, TPCN2, MTERF1, EBNA1BP2, SRSF1, ZNF3, EFCAB11, CYBC1,
TOP1, TPRG1L, PGAM5, RBMX2, SAMHD1, MPZ, METTL17, TOB2, ROMO1, DDX56, ZNF266, AAK1, ATP5PD, STAMBP, GLI4, MTERF4, HNRNPF, UFC1, SMARCD2, OAZ2, YWHAB, ADIPOR2, DUS1L, ZNF264, CNOT11,
LYAR, CABIN1, GFOD2, PRXL2A, PPM1D, ZNF544, CLINT1, TMX2, RTEL1, TMEM101, RPL29, MYOM3, ZNF837, NOLC1, MKS1, ARHGAP4, KIF20B, KBTBD4, LSM1, TFAM, ISG20L2, NUP155, PSMG3, MAD2L1, ZNF45,
ZNF787, PDCD6IP, RELB, FAF2, B9D1, ALYREF, SCAF11, CCDC97, DIMT1, TNKS, SPTLC1, NCAPG, SRP19, AQR, MDC1, ZDHHC12, ZFP62, HMBS, RAB35, OCLN, EEA1, CEP19, NME1, SNRPC, PIP5K1B,
CDC7, LMAN2, TBP, OPA1, SPOPL, RAB11A, CCDC71, IFT25, COPG1, INTS2, PHRF1, DDX24, MAPK14, AFF2, UTP23, GNL2, CLK3, ZNF134, FANK1, LAMTOR5, HLCS, CDK7, G3BP2, MSH6, LRFN3,
TNRC6A, ZNF410, XRN2, ZNF543, PTK2, MOGS, ZNF319, ZSCAN30, RAB5A, KIN, AIFM3, SAR1B, ELAC1, C1GALT1C1, POP7, PPP6R1, ANKHD1, COMMD8, MTG1, ZNRD2, SYVN1, RPL28, PDSS1, MED8, PIDD1,
SLC35E1, HNRNPM, LAMTOR3, CHMP4A, SPATS2, VCF2, ZNF773, TTC4, DHRS2, WDR5, ZNF341, ZSCAN29, PAX9, TXNDC11, ACBD7, NIPA2, DDX18, EMC9, ERI1, SPOP, RPS2, LGTN, CHD9, DNAJB12, AP1AR,
DAW1, TMEM139, HINT1, SECTM1, EIF1AD

Set: GABP-19822575-HepG2-human
Study: PMID:19822575
